# [pyruvate dehydrogenase (acetyl-transferring)]-phosphatase activity

Organism: Macaca mulatta
Source: Gene Ontology annotations
Aspect: molecular function
Evidence codes: IBA biological aspect of ancestor; IEA electronic annotation

Catalysis of the reaction: O-phospho-L-seryl-[pyruvate dehydrogenase E1 alpha subunit] + H2O = L-seryl-[pyruvate dehydrogenase E1 alpha subunit] + phosphate.

Genes annotated directly (2):
- PDP1 (pyruvate dehydrogenase phosphatase catalytic subunit 1): enables, IBA; IEA
- PDP2 (pyruvate dehydrogenase phosphatase catalytic subunit 2): enables, IBA; IEA

Identifier: GO:0004741
Synonyms: [pyruvate dehydrogenase (lipoamide)] phosphatase activity; [pyruvate dehydrogenase (lipoamide)] phosphatase, intrinsic catalyst activity; pyruvate dehydrogenase (lipoamide) phosphatase activity
Parent terms: is a protein serine/threonine phosphatase activity
